substrate-dependent cell migration, cell extension (GO:0006930)
Mus musculus, miEAA, GO Annotations indirect mature

microRNAs (34):
mmu-miR-105 mmu-miR-129-1-3p mmu-miR-129-2-3p mmu-miR-136-5p mmu-miR-141-3p mmu-miR-150-5p mmu-miR-15a-5p mmu-miR-17-5p mmu-miR-19b-3p mmu-miR-200a-3p mmu-miR-223-3p mmu-miR-24-3p mmu-miR-26a-5p mmu-miR-291a-3p mmu-miR-294-3p mmu-miR-295-3p mmu-miR-297a-5p mmu-miR-301b-3p mmu-miR-302a-3p mmu-miR-302b-3p mmu-miR-302d-3p mmu-miR-3064-5p mmu-miR-3085-3p mmu-miR-30e-5p mmu-miR-3110-5p
mmu-miR-324-3p mmu-miR-340-5p mmu-miR-3473d mmu-miR-5125 mmu-miR-5127 mmu-miR-541-5p mmu-miR-668-3p mmu-miR-669b-5p mmu-miR-674-5p
